Organism: Homo sapiens
Source: ChEA3 tissue library, lymphatic
Content: genes co-expressed with the factor in samples of this tissue

Co-expressed genes (300):
RECQL5, DDX41, ZBTB48, ZNF692, CNTROB, ZNF76, MBD1, KRI1, RANBP3, TRMT2A, SGSM3, WDR6, STK11IP, TJAP1, GRIPAP1, QARS, MUTYH, CHCHD6, SUGP1, MTMR14, ACAP1, ANKZF1, TYK2, ENO3, HDAC6,
IRF3, XAB2, PPIL2, NOC4L, AUP1, HDAC10, SRRT, PTOV1, CDK11A, CHTF18, ARHGAP33, SMYD5, HTRA2, TRMT1, UBA7, NCAPH2, DPH7, NAA80, SNAPC4, ZNF335, COASY, GMPPA, TAB1, DNAJC4, TAFAZZIN,
CLASRP, CDK5RAP1, GSTK1, CDK5RAP3, CCDC159, LPCAT4, ULK3, ILKAP, HLA-DRB1, DAZAP1, RHOT2, PYCR2, ZBTB17, KLHL17, ZNF707, METTL3, SPOUT1, CENPT, SYMPK, TMEM94, SH3GL1P3, RGS14, PIH1D1, DERL3, FCHO1,
AP5Z1, CIAO3, B4GALT7, INO80E, TRAPPC1, ZNF513, SCNN1D, ATG4B, TBC1D10A, THOC6, PITPNM1, BATF, PSD, ZFYVE27, ZNF276, TARBP2, TCIRG1, SLC35H1, CNOT3, APBB3, FERMT3, TAF1C, DUS3L, EEFSEC, FOXRED1,
LYG1, CLK2, LMF2, LRSAM1, IFFO1, NAT9, CCDC61, TREX1, FHIP2B, HAGHL, IFT27, RNF167, PRCC, TBC1D10C, CPSF4, SNRNP70, VPS16, USP21, SAFB, TSNARE1, ATP13A1, NDUFV1, REEP4, TRABD, CCAR2,
EIF2D, MAPK8IP3, TUT1, PCSK4, CPT1B, YJU2B, ANKRD23, ACP5, HPS1, INTS11, PMM1, MED24, ACTR5, DDX51, ANXA11, TLE5, DMAP1, TMEM175, TBC1D17, TBC1D3L, SUPT5H, ZNF202, RNPEPL1, EXOSC5, GAK,
APBA3, SCO2, TUBGCP6, NDOR1, ILF3, IL16, ABCA7, BAP1, KLHDC4, TBC1D9B, JAK3, TNIP1, TMCO6, MICAL1, ELL3, MMS19, TCF25, STX4, GPS1, CCDC124, WASH2P, TOP3B, CPSF1, RFXANK, PABPC1L,
UNC13D, TTLL3, CDK10, PHYKPL, CCDC154, PPAN, WASH7P, DHX34, ESS2, VAMP1, PSME1, DENND1C, CARMIL3, APOBEC3H, CHKB, PARP6, CNPPD1, ARMC7, PILRB, COG4, LRRC45, IP6K2, PPP6R1, NADSYN1, SLC26A6,
MLST8, DCAF15, PDE6B, ADPGK, HLA-DQA2, CCDC78, ATOX1, TWF2, VAMP8, TMEM86B, LETMD1, OCEL1, OTUB1, DALRD3, RP1-151B14.9, TSPOAP1, NPEPL1, MBD2, PNPLA6, STXBP2, AAAS, SNRPA, CAPN10, RNF31, ARHGAP4,
PHF21B, THYN1, POLM, TEX264, COPE, TUFM, DDX39A, IL11RA, GOLGA8B, CCDC88B, PGLS, DENND6B, ACADVL, NOP2, E4F1, XRCC1, OTUD5, CORO1A, SEPTIN1, CFAP144P1, MTHFSD, USP4, GTPBP3, CTD-2318O12.1, TMEM198B,
PELP1, TMEM219, TRAF2, CHERP, WRAP73, KRABD3, MIGA2, MCOLN2, ASCC2, PRIMPOL, RASGRP2, PNKP, MUS81, TSC2, YJU2, IGLJ1, CHD3, TNFRSF14, RP11-793H13.10, CEP131, ANO9, U2AF1L4, TACC3, DXO, USP39,
GMEB2, RHBDD3, MZF1, CCDC69, RP13-104F24.3, NSMCE1, SNX17, C2CD2L, ZNF212, RBM10, RP11-551L14.7, RP1-130H16.18, PCGF1, TMEM138, USP20, RANGAP1, SNRPD2, RP11-22B23.1, ZNF384, DENND4B, EML3, SYVN1, WDR4, LSS, INTS9

Transcription factor: CXXC1 (CXXC finger protein 1)
